Organism: Mus musculus
Source: Mouse Genome Informatics, Mammalian Phenotype annotations of single-gene genotypes

Genes whose perturbation gives this phenotype (9):
- Nek1 (NIMA (never in mitosis gene a)-related expressed kinase 1): Nek1<kat>/Nek1<kat> PMID:9070925; Nek1<kat-2J>/Nek1<kat-2J> PMID:9070925
- Opa1 (OPA1, mitochondrial dynamin like GTPase): Opa1<tm1.1Geno>/Opa1<+> PMID:23250881
- Zfp423 (zinc finger protein 423): Zfp423<nur12>/Zfp423<nur12> PMID:17151198
- Tmem67 (transmembrane protein 67): Tmem67<tm1Dgen>/Tmem67<tm1Dgen> PMID:23283079
- inad: inad/inad PMID:15859351
- Gdf7 (growth differentiation factor 7): Gdf7<tm1Tmj>/Gdf7<tm1Tmj> PMID:9808626
- Msx1 (msh homeobox 1): Msx1<tm1Bero>/Msx1<tm1Bero> PMID:12874124
- Rb1 (RB transcriptional corepressor 1): Rb1<tm1Mlh>/Rb1<tm1Mlh> PMID:1406937; Rb1<tm2Mlh>/Rb1<tm2Mlh> PMID:1406937
- Col18a1 (collagen, type XVIII, alpha 1): Col18a1<tm1Hms>/Col18a1<tm1Hms> PMID:15254016

Phenotype: dilated fourth ventricle
the luminal space of the fourth ventricle is increased in volume or area, usually with an increase in contained fluid, in the irregularly shaped cavity in the rhombencephalon, between the medulla oblongata, the pons, and the isthmus in front, and the cerebellum behind; it is continuous with the central canal of the cord below and with the cerebral aqueduct above, and through its lateral and median apertures it communicates with the subarachnoid space
Identifier: MP:0000829
Synonyms: 4th ventricle dilation; dilated 4th ventricle; dilated 4th ventricles; dilated fourth ventricles; dilated IVth ventricle; dilated IVth ventricles
Parent terms: is a abnormal fourth ventricle morphology; is a dilated brain ventricle
